microRNA set: 6-phosphofructokinase activity (GO:0003872)
Species: Homo sapiens
Database: miEAA, GO Annotations indirect mature

microRNAs (65):
hsa-miR-331-3p hsa-miR-8075 hsa-miR-3163 hsa-miR-484 hsa-miR-520c-3p hsa-miR-6807-5p hsa-miR-149-5p hsa-miR-193b-3p hsa-miR-526b-3p hsa-miR-106a-5p hsa-miR-524-5p hsa-miR-615-3p hsa-miR-26b-5p hsa-miR-4536-3p hsa-miR-142-5p hsa-miR-302b-3p hsa-miR-520b-3p hsa-let-7b-5p hsa-miR-1199-5p hsa-miR-6734-3p hsa-miR-6801-3p hsa-miR-642a-5p hsa-miR-320a-3p hsa-miR-125a-5p hsa-miR-125b-5p
hsa-miR-302a-3p hsa-miR-330-5p hsa-miR-6515-3p hsa-miR-6810-3p hsa-miR-92a-3p hsa-miR-3609 hsa-miR-17-5p hsa-miR-1226-3p hsa-miR-548ah-5p hsa-miR-302e hsa-miR-20a-5p hsa-miR-302c-3p hsa-miR-302d-3p hsa-miR-106b-5p hsa-miR-4796-3p hsa-miR-512-3p hsa-miR-5590-3p hsa-miR-455-3p hsa-miR-519d-3p hsa-miR-93-5p hsa-miR-4319 hsa-miR-595 hsa-miR-372-3p hsa-miR-877-3p hsa-miR-423-3p
hsa-miR-196b-3p hsa-miR-2276-5p hsa-miR-520a-3p hsa-miR-373-3p hsa-miR-520e-3p hsa-miR-20b-5p hsa-miR-6751-3p hsa-miR-520d-5p hsa-miR-1250-3p hsa-miR-520d-3p hsa-miR-6892-3p hsa-miR-6082 hsa-miR-2277-3p hsa-miR-128-3p hsa-miR-153-5p
